ACO1 (Homo sapiens): relations recorded in MSigDB transcription factor motif sets

ACO1 has its expression controlled by MAFG; NF1; NFE2L1.